Organism: Caenorhabditis elegans
Source: WormEnrichr library RNAi Phenotypes WormBase 2018
Set type: genes associated with a phenotype

Genes (30):
mtm-1 mig-5 vps-41 apc-11 vps-26 marc-2 pop-1 rab-8 W03C9.5 pry-1 eel-1 rab-14 lcmt-1 hse-5 mig-21 mtm-3 mom-5 rab-7 snx-1 rab-11.1 vps-35 vps-34 vps-15 rab-35 ddx-17
unc-108 bec-1 egc-3 cam-1 rab-39

Gene list: Q neuroblast lineage migration variant WBPhenotype:0000469
